# Elevated expression in Somatotrophs (cell type)

Organism: Homo sapiens
Source: Human Protein Atlas

Genes (561):
- ABAT: (cell type enhanced, 227.2 nCPM)
- ABCA8: (cell type enhanced, 220.6 nCPM)
- ABCC8: (cell type enhanced, 70.1 nCPM)
- ACOT11: (cell type enhanced, 321.5 nCPM)
- ACTL6B: (group enriched, 22.6 nCPM)
- ACTR3B: (cell type enhanced, 141.1 nCPM)
- ACVR1C: (cell type enhanced, 63.8 nCPM)
- ADAMTS2: (cell type enhanced, 90.9 nCPM)
- ADCY3: (cell type enhanced, 144.7 nCPM)
- ADCY5: (cell type enhanced, 135.3 nCPM)
- ADGRB3: (cell type enhanced, 1068.3 nCPM)
- ADGRV1: (cell type enhanced, 782.8 nCPM)
- AFAP1: (cell type enhanced, 389.9 nCPM)
- AFF2: (cell type enhanced, 355.5 nCPM)
- AFF3: (cell type enhanced, 983.3 nCPM)
- AGAP3: (cell type enhanced, 369.8 nCPM)
- AGBL4: (cell type enhanced, 2794.1 nCPM)
- AGO3: (cell type enhanced, 575.2 nCPM)
- AHI1: (cell type enhanced, 1928.7 nCPM)
- AIM2: (cell type enhanced, 228.3 nCPM)
- AKAIN1: (cell type enhanced, 5.8 nCPM)
- AKAP6: (cell type enhanced, 577.9 nCPM)
- ALG13: (cell type enhanced, 356.1 nCPM)
- ALPK3: (cell type enhanced, 229.3 nCPM)
- ALS2: (cell type enhanced, 133.1 nCPM)
- AMPH: (cell type enhanced, 268.2 nCPM)
- ANKH: (cell type enhanced, 847.1 nCPM)
- ANKK1: (cell type enhanced, 8.8 nCPM)
- ANKRD34C: (cell type enhanced, 2.1 nCPM)
- ANO4: (cell type enhanced, 172.7 nCPM)
- AP3B1 (adaptor related protein complex 3 subunit beta 1): (cell type enhanced, 651.2 nCPM)
- AP3B2: (cell type enhanced, 103.5 nCPM)
- APBA1: (cell type enhanced, 175.7 nCPM)
- APLN: (cell type enhanced, 10.1 nCPM)
- APOL4: (cell type enhanced, 21.9 nCPM)
- ARFGAP1: (cell type enhanced, 90.7 nCPM)
- ARFGEF3 (ARFGEF family member 3): (cell type enhanced, 610.5 nCPM)
- ARHGAP36: (group enriched, 41.7 nCPM)
- ARHGAP44: (cell type enhanced, 273.5 nCPM)
- ARMCX2: (cell type enhanced, 57.1 nCPM)
- ASAP2: (cell type enhanced, 526.7 nCPM)
- ASB4: (cell type enhanced, 50.9 nCPM)
- ATCAY: (cell type enhanced, 56.5 nCPM)
- ATP11A: (cell type enhanced, 1156.7 nCPM)
- ATP1B3: (cell type enhanced, 3948.2 nCPM)
- ATP8A2: (cell type enhanced, 918.3 nCPM)
- ATRNL1: (cell type enhanced, 790.4 nCPM)
- ATXN1L (ataxin 1 like): (cell type enhanced, 69.1 nCPM)
- AUTS2: (cell type enhanced, 1998.2 nCPM)
- B3GALT5 (beta-1,3-galactosyltransferase 5): (cell type enhanced, 63.6 nCPM)
- B4GALT6: (cell type enhanced, 125.9 nCPM)
- BAALC: (cell type enhanced, 86.0 nCPM)
- BAIAP3: (cell type enhanced, 212.3 nCPM)
- BANP: (cell type enhanced, 259.5 nCPM)
- BBS9: (cell type enhanced, 1336.9 nCPM)
- BCAT1: (cell type enhanced, 219.9 nCPM)
- BICD1: (cell type enhanced, 525.7 nCPM)
- BICDL1: (cell type enhanced, 468.4 nCPM)
- BMPER: (cell type enhanced, 210.9 nCPM)
- BRSK1: (cell type enhanced, 23.6 nCPM)
- BSN: (cell type enhanced, 56.1 nCPM)
- BTBD8: (cell type enhanced, 119.8 nCPM)
- C14orf132: (cell type enhanced, 106.6 nCPM)
- C14orf39: (cell type enhanced, 132.2 nCPM)
- CACNA1B: (cell type enhanced, 459.6 nCPM)
- CACNA1D: (cell type enhanced, 602.0 nCPM)
- CACNA1H: (cell type enhanced, 46.6 nCPM)
- CACNB2: (cell type enhanced, 1707.7 nCPM)
- CADM3 (cell adhesion molecule 3): (cell type enhanced, 37.7 nCPM)
- CADPS: (cell type enhanced, 3528.8 nCPM)
- CADPS2: (cell type enhanced, 774.7 nCPM)
- CAMK1G: (cell type enhanced, 13.6 nCPM)
- CAMK2N2 (calcium/calmodulin dependent protein kinase II inhibitor 2): (cell type enhanced, 49.3 nCPM)
- CAMKK1: (cell type enhanced, 99.4 nCPM)
- CARMIL2: (cell type enhanced, 11.5 nCPM)
- CASP9: (cell type enhanced, 91.2 nCPM)
- CATSPERT: (cell type enhanced, 155.5 nCPM)
- CBARP: (cell type enhanced, 75.9 nCPM)
- CBLN2: (cell type enhanced, 9.0 nCPM)
- CCDC178: (cell type enhanced, 65.9 nCPM)
- CCDC30: (cell type enhanced, 296.5 nCPM)
- CCDC68: (cell type enhanced, 166.9 nCPM)
- CCDC92B: (cell type enhanced, 17.1 nCPM)
- CCSER1 (coiled-coil serine rich protein 1): (cell type enhanced, 2711.8 nCPM)
- CDH18: (cell type enhanced, 387.9 nCPM)
- CDK14: (cell type enhanced, 713.1 nCPM)
- CDK5R2: (cell type enhanced, 20.7 nCPM)
- CDKN2A: (cell type enhanced, 86.7 nCPM)
- CECR2: (cell type enhanced, 254.0 nCPM)
- CELF3: (cell type enhanced, 39.2 nCPM)
- CELF4: (cell type enhanced, 367.0 nCPM)
- CELSR3: (cell type enhanced, 14.0 nCPM)
- CEP126: (cell type enhanced, 690.5 nCPM)
- CERCAM: (cell type enhanced, 246.6 nCPM)
- CERK: (cell type enhanced, 168.7 nCPM)
- CFAP47: (cell type enhanced, 685.9 nCPM)
- CFAP61: (cell type enhanced, 242.4 nCPM)
- CFC1: (cell type enhanced, 12.9 nCPM)
- CHD5: (cell type enhanced, 229.4 nCPM)
- CHGB: (cell type enhanced, 936.5 nCPM)
- CHIC1: (cell type enhanced, 146.1 nCPM)
- CHN1: (cell type enhanced, 243.1 nCPM)
- CHST8: (cell type enhanced, 340.7 nCPM)
- CLNK: (cell type enhanced, 625.7 nCPM)
- CLTCL1: (cell type enhanced, 147.2 nCPM)
- CLVS1: (cell type enhanced, 72.2 nCPM)
- CLVS2: (cell type enhanced, 75.0 nCPM)
- CNGA3: (cell type enhanced, 40.3 nCPM)
- CNR1: (cell type enhanced, 128.9 nCPM)
- COG6 (component of oligomeric golgi complex 6): (cell type enhanced, 254.1 nCPM)
- COL22A1: (cell type enhanced, 49.4 nCPM)
- COL4A3: (cell type enhanced, 445.9 nCPM)
- COL4A4: (cell type enhanced, 526.0 nCPM)
- COL6A6 (collagen type VI alpha 6 chain): (cell type enhanced, 117.6 nCPM)
- COL9A2: (cell type enhanced, 107.4 nCPM)
- CORO2A: (cell type enhanced, 153.6 nCPM)
- CPE: (cell type enhanced, 2673.1 nCPM)
- CPLX2: (cell type enhanced, 80.6 nCPM)
- CRAMP1: (cell type enhanced, 16.3 nCPM)
- CRHR2: (cell type enhanced, 11.4 nCPM)
- CSRNP3: (cell type enhanced, 328.8 nCPM)
- CTNNA2: (cell type enhanced, 1078.2 nCPM)
- CTNND2: (cell type enhanced, 1227.7 nCPM)
- CXXC4: (cell type enhanced, 63.2 nCPM)
- CYP46A1: (cell type enhanced, 163.2 nCPM)
- DCDC1: (cell type enhanced, 293.0 nCPM)
- DCLK3: (cell type enhanced, 23.1 nCPM)
- DENND2A: (cell type enhanced, 633.1 nCPM)
- DGKG: (cell type enhanced, 444.7 nCPM)
- DIRAS3: (cell type enhanced, 31.3 nCPM)
- DLK1: (group enriched, 817.9 nCPM)
- DMRTC1: (cell type enhanced, 1.7 nCPM)
- DMRTC1B: (cell type enhanced, 3.7 nCPM)
- DNAH14: (cell type enhanced, 438.7 nCPM)
- DNAH5: (cell type enhanced, 388.4 nCPM)
- DNAH7: (cell type enhanced, 327.9 nCPM)
- DNAI1: (cell type enhanced, 127.3 nCPM)
- DNAJC6: (cell type enhanced, 183.5 nCPM)
- DNER: (cell type enhanced, 195.9 nCPM)
- DOCK3: (cell type enhanced, 511.0 nCPM)
- DOK7: (cell type enhanced, 35.1 nCPM)
- DPY19L2: (cell type enhanced, 163.2 nCPM)
- DPY19L3: (cell type enhanced, 161.7 nCPM)
- DSCAM: (cell type enhanced, 1575.4 nCPM)
- DUSP26: (cell type enhanced, 29.0 nCPM)
- DYNC1I1: (cell type enhanced, 606.7 nCPM)
- DYNC2H1: (cell type enhanced, 435.2 nCPM)
- DZANK1: (cell type enhanced, 75.7 nCPM)
- EBF4: (cell type enhanced, 68.1 nCPM)
- ECEL1: (cell type enhanced, 16.9 nCPM)
- EIF4E1B: (cell type enhanced, 10.7 nCPM)
- ELAPOR1: (cell type enhanced, 379.1 nCPM)
- ELAPOR2: (cell type enhanced, 159.6 nCPM)
- ELMOD1 (ELMO domain containing 1): (cell type enhanced, 334.3 nCPM)
- EML6: (cell type enhanced, 183.8 nCPM)
- ENPP1: (cell type enhanced, 290.9 nCPM)
- ENSG00000249773: (cell type enhanced, 7.6 nCPM)
- ENSG00000268163: (cell type enhanced, 66.9 nCPM)
- ENSG00000279983: (cell type enhanced, 10.6 nCPM)
- ENSG00000285947: (group enriched, 4.9 nCPM)
- EPHA3 (EPH receptor A3): (cell type enhanced, 96.9 nCPM)
- EPHA5: (cell type enhanced, 134.1 nCPM)
- ERC2: (cell type enhanced, 1247.4 nCPM)
- ESYT2 (extended synaptotagmin 2): (cell type enhanced, 922.7 nCPM)
- EYA1: (cell type enhanced, 337.1 nCPM)
- FAAH2: (cell type enhanced, 413.0 nCPM)
- FAM131A: (cell type enhanced, 60.9 nCPM)
- FAM153A (family with sequence similarity 153 member A): (cell type enhanced, 113.1 nCPM)
- FAM163A: (group enriched, 490.4 nCPM)
- FAM171B: (cell type enhanced, 185.8 nCPM)
- FAM222A (family with sequence similarity 222 member A): (cell type enhanced, 81.2 nCPM)
- FAM53A: (cell type enhanced, 26.5 nCPM)
- FAM9B: (cell type enhanced, 35.7 nCPM)
- FANCL: (cell type enhanced, 226.9 nCPM)
- FAT1: (cell type enhanced, 367.7 nCPM)
- FAXC: (cell type enhanced, 98.7 nCPM)
- FBLN7: (cell type enhanced, 65.7 nCPM)
- FBXO16: (cell type enhanced, 275.1 nCPM)
- FBXW8: (cell type enhanced, 232.2 nCPM)
- FFAR4: (cell type enhanced, 111.5 nCPM)
- FGF9: (cell type enhanced, 49.6 nCPM)
- FKBP14: (cell type enhanced, 85.7 nCPM)
- FMN2: (cell type enhanced, 553.5 nCPM)
- FN3K: (cell type enhanced, 102.9 nCPM)
- FOCAD: (cell type enhanced, 501.6 nCPM)
- FOXK1: (cell type enhanced, 469.4 nCPM)
- FOXO1: (cell type enhanced, 976.2 nCPM)
- FRRS1L: (cell type enhanced, 101.3 nCPM)
- GABRB1: (cell type enhanced, 360.5 nCPM)
- GABRB3: (cell type enhanced, 381.1 nCPM)
- GABRG3: (cell type enhanced, 341.1 nCPM)
- GAGE10: (cell type enhanced, 8.1 nCPM)
- GALNT17: (cell type enhanced, 730.0 nCPM)
- GCK (glucokinase): (cell type enhanced, 60.6 nCPM)
- GDAP1: (cell type enhanced, 326.7 nCPM)
- GH1: (cell type enriched, 379.8 nCPM)
- GH2: (group enriched, 13.7 nCPM)
- GHRHR: (cell type enriched, 662.9 nCPM)
- GHSR (growth hormone secretagogue receptor): (cell type enhanced, 19.3 nCPM)
- GJD2: (cell type enhanced, 19.6 nCPM)
- GLI2: (cell type enhanced, 201.9 nCPM)
- GLRA3 (glycine receptor alpha 3): (cell type enhanced, 18.5 nCPM)
- GLRB: (cell type enhanced, 46.3 nCPM)
- GLT8D2: (cell type enhanced, 45.5 nCPM)
- GNA12: (cell type enhanced, 340.4 nCPM)
- GNAL: (cell type enhanced, 769.5 nCPM)
- GNAO1: (cell type enhanced, 235.2 nCPM)
- GNAS: (cell type enhanced, 4131.7 nCPM)
- GNG4: (cell type enhanced, 156.2 nCPM)
- GNG7: (cell type enhanced, 351.7 nCPM)
- GOLGA8B: (cell type enhanced, 200.3 nCPM)
- GPR149: (cell type enhanced, 266.2 nCPM)
- GPR158: (cell type enhanced, 465.4 nCPM)
- GPR173: (cell type enhanced, 99.4 nCPM)
- GPR176: (cell type enhanced, 82.4 nCPM)
- GPR19: (cell type enhanced, 26.3 nCPM)
- GPR61: (cell type enhanced, 5.7 nCPM)
- GPR68: (cell type enhanced, 27.7 nCPM)
- GPRIN1: (cell type enhanced, 6.6 nCPM)
- GPRIN3: (cell type enhanced, 225.1 nCPM)
- GREM2: (cell type enhanced, 213.4 nCPM)
- GRIA2: (cell type enhanced, 520.9 nCPM)
- GRM4: (cell type enhanced, 19.4 nCPM)
- GSE1: (cell type enhanced, 615.2 nCPM)
- GTF2IRD1: (cell type enhanced, 571.0 nCPM)
- HES6: (cell type enhanced, 167.4 nCPM)
- HGSNAT: (cell type enhanced, 354.9 nCPM)
- HIP1R: (cell type enhanced, 168.4 nCPM)
- HIPK2: (cell type enhanced, 854.2 nCPM)
- HLCS: (cell type enhanced, 396.5 nCPM)
- HMGCLL1: (cell type enhanced, 77.4 nCPM)
- HPCAL1: (cell type enhanced, 394.7 nCPM)
- HRK (harakiri, BCL2 interacting protein): (cell type enhanced, 99.9 nCPM)
- HS6ST3: (cell type enhanced, 451.6 nCPM)
- HTATSF1: (cell type enhanced, 285.2 nCPM)
- ICA1L: (cell type enhanced, 310.8 nCPM)
- IGFBPL1: (cell type enhanced, 16.9 nCPM)
- IGFL4: (cell type enhanced, 19.8 nCPM)
- IGSF1 (immunoglobulin superfamily member 1): (cell type enhanced, 78.4 nCPM)
- IRS4: (cell type enhanced, 408.9 nCPM)
- ITGBL1: (cell type enhanced, 146.0 nCPM)
- JAKMIP2: (cell type enhanced, 239.7 nCPM)
- JAKMIP3: (cell type enhanced, 48.6 nCPM)
- JPH3 (junctophilin 3): (cell type enhanced, 30.5 nCPM)
- JPH4: (cell type enhanced, 77.0 nCPM)
- KANTR: (cell type enhanced, 243.2 nCPM)
- KCNB2: (cell type enhanced, 481.7 nCPM)
- KCNC2: (cell type enhanced, 368.8 nCPM)
- KCNH2: (cell type enhanced, 39.1 nCPM)
- KCNH8: (cell type enhanced, 1041.5 nCPM)
- KCNJ3: (cell type enhanced, 401.4 nCPM)
- KCNJ5: (cell type enhanced, 34.1 nCPM)
- KCNJ6 (potassium inwardly rectifying channel subfamily J member 6): (cell type enhanced, 274.9 nCPM)
- KCNK12: (cell type enhanced, 49.6 nCPM)
- KCTD16: (cell type enhanced, 170.8 nCPM)
- KIAA0319: (cell type enhanced, 111.7 nCPM)
- KIAA0513: (cell type enhanced, 175.8 nCPM)
- KIF1A: (cell type enhanced, 139.4 nCPM)
- KLHL29: (cell type enhanced, 930.6 nCPM)
- KNDC1: (cell type enhanced, 147.7 nCPM)
- KSR2: (cell type enhanced, 887.3 nCPM)
- KY: (cell type enhanced, 29.0 nCPM)
- LHFPL4: (cell type enhanced, 74.4 nCPM)
- LHFPL6: (cell type enhanced, 620.6 nCPM)
- LONRF2: (cell type enhanced, 342.3 nCPM)
- LRCH2: (cell type enhanced, 44.9 nCPM)
- LRRC20: (cell type enhanced, 38.3 nCPM)
- LRRC49 (leucine rich repeat containing 49): (cell type enhanced, 213.0 nCPM)
- LRRC4B (leucine rich repeat containing 4B): (cell type enhanced, 32.5 nCPM)
- MAFIP: (cell type enhanced, 5.6 nCPM)
- MAGEC3: (cell type enhanced, 10.7 nCPM)
- MAN1C1: (cell type enhanced, 200.8 nCPM)
- MAP6: (cell type enhanced, 139.1 nCPM)
- MAPK10: (cell type enhanced, 1334.5 nCPM)
- MAPK8IP1: (cell type enhanced, 38.7 nCPM)
- MAPK8IP2: (cell type enhanced, 18.5 nCPM)
- MARCHF11: (cell type enhanced, 355.4 nCPM)
- MARCHF4: (cell type enhanced, 59.6 nCPM)
- MCF2L: (cell type enhanced, 278.2 nCPM)
- MCOLN3 (mucolipin TRP cation channel 3): (cell type enhanced, 59.4 nCPM)
- MEI4: (cell type enhanced, 60.7 nCPM)
- MEIS2: (cell type enhanced, 889.7 nCPM)
- MICU3 (mitochondrial calcium uptake 3): (cell type enhanced, 316.3 nCPM)
- MMD2: (cell type enhanced, 125.2 nCPM)
- MTMR7: (cell type enhanced, 156.2 nCPM)
- MTUS2: (cell type enhanced, 594.3 nCPM)
- MYEF2: (cell type enhanced, 286.7 nCPM)
- MYO15A: (cell type enhanced, 545.6 nCPM)
- MYO3B: (cell type enhanced, 187.9 nCPM)
- MYT1L: (cell type enhanced, 979.4 nCPM)
- NALCN (sodium leak channel, non-selective): (cell type enhanced, 459.7 nCPM)
- NALF1: (cell type enhanced, 6511.6 nCPM)
- NAP1L2: (cell type enhanced, 21.0 nCPM)
- NAV3: (cell type enhanced, 985.2 nCPM)
- NBEA: (cell type enhanced, 910.8 nCPM)
- NCALD: (cell type enhanced, 580.1 nCPM)
- NDST3: (cell type enhanced, 99.4 nCPM)
- NEDD4L (NEDD4 like E3 ubiquitin protein ligase): (cell type enhanced, 1793.0 nCPM)
- NEGR1: (cell type enhanced, 1267.5 nCPM)
- NEK1: (cell type enhanced, 447.8 nCPM)
- NELL2: (cell type enhanced, 308.6 nCPM)
- NEUROD4: (cell type enhanced, 47.0 nCPM)
- NEXMIF: (cell type enhanced, 291.6 nCPM)
- NFASC (neurofascin): (cell type enhanced, 178.4 nCPM)
- NIM1K: (cell type enhanced, 61.8 nCPM)
- NIPAL2: (cell type enhanced, 199.5 nCPM)
- NISCH: (cell type enhanced, 251.1 nCPM)
- NKX2-2: (group enriched, 32.2 nCPM)
- NLRC5: (cell type enhanced, 138.5 nCPM)
- NMNAT2: (cell type enhanced, 205.6 nCPM)
- NNAT: (cell type enhanced, 537.4 nCPM)
- NOL4: (cell type enhanced, 523.0 nCPM)
- NPHP4: (cell type enhanced, 79.0 nCPM)
- NPTX1: (group enriched, 33.7 nCPM)
- NR3C2: (cell type enhanced, 1145.4 nCPM)
- NRCAM: (cell type enhanced, 570.3 nCPM)
- NRG1: (cell type enhanced, 1927.0 nCPM)
- NRSN1: (cell type enhanced, 79.4 nCPM)
- NTN5: (cell type enhanced, 11.6 nCPM)
- NYAP1 (neuronal tyrosine phosphorylated phosphoinositide-3-kinase adaptor 1): (cell type enhanced, 19.7 nCPM)
- NYAP2: (cell type enhanced, 108.4 nCPM)
- OLFM1 (olfactomedin 1): (cell type enhanced, 62.9 nCPM)
- OR3A2: (cell type enhanced, 19.5 nCPM)
- OR7C1: (cell type enhanced, 29.4 nCPM)
- PABPC5: (cell type enhanced, 8.1 nCPM)
- PACRG: (cell type enhanced, 1090.8 nCPM)
- PAK3: (cell type enhanced, 747.3 nCPM)
- PAPPA2: (cell type enhanced, 121.3 nCPM)
- PARM1: (cell type enhanced, 187.6 nCPM)
- PCDHA1: (cell type enhanced, 1.7 nCPM)
- PCDHB1: (cell type enhanced, 1.8 nCPM)
- PCDHGA1: (cell type enhanced, 14.0 nCPM)
- PCLO: (cell type enhanced, 550.6 nCPM)
- PCP4L1: (cell type enhanced, 30.3 nCPM)
- PCSK1N: (cell type enhanced, 502.4 nCPM)
- PDE10A: (cell type enhanced, 2292.9 nCPM)
- PDE3B: (cell type enhanced, 446.7 nCPM)
- PDE9A: (cell type enhanced, 191.4 nCPM)
- PEX5L: (cell type enhanced, 556.0 nCPM)
- PGAP1: (cell type enhanced, 319.5 nCPM)
- PHACTR1: (cell type enhanced, 1069.8 nCPM)
- PHF21B: (cell type enhanced, 351.1 nCPM)
- PHKA1: (cell type enhanced, 145.6 nCPM)
- PINX1: (cell type enhanced, 10.8 nCPM)
- PKD1: (cell type enhanced, 127.4 nCPM)
- PKIA: (cell type enhanced, 188.9 nCPM)
- PLA2G4D: (cell type enhanced, 4.4 nCPM)
- PLAGL1: (cell type enhanced, 1408.1 nCPM)
- PLCXD3: (cell type enhanced, 393.4 nCPM)
- PLEKHG4B: (cell type enhanced, 42.6 nCPM)
- PLPPR4: (cell type enhanced, 97.3 nCPM)
- PNMA6F: (cell type enhanced, 2.2 nCPM)
- PNMA8C: (cell type enhanced, 9.0 nCPM)
- PNPLA5: (cell type enhanced, 8.1 nCPM)
- POLR3A: (cell type enhanced, 124.2 nCPM)
- POU1F1: (group enriched, 202.6 nCPM)
- PPFIA3: (cell type enhanced, 47.2 nCPM)
- PPP2R2D: (cell type enhanced, 332.1 nCPM)
- PRKD1: (cell type enhanced, 796.9 nCPM)
- PRKD3: (cell type enhanced, 250.3 nCPM)
- PRMT9: (cell type enhanced, 249.4 nCPM)
- PRR16: (cell type enhanced, 199.7 nCPM)
- PRR5: (cell type enhanced, 43.7 nCPM)
- PRUNE2: (cell type enhanced, 563.7 nCPM)
- PSD: (cell type enhanced, 66.2 nCPM)
- PSD3: (cell type enhanced, 1346.3 nCPM)
- PTPN4: (cell type enhanced, 491.5 nCPM)
- PTPRD: (cell type enhanced, 1403.0 nCPM)
- PTPRN: (cell type enhanced, 163.1 nCPM)
- PTPRN2: (cell type enhanced, 827.5 nCPM)
- PVALEF: (cell type enhanced, 17.6 nCPM)
- PYGB: (cell type enhanced, 212.5 nCPM)
- PYGO1: (cell type enhanced, 121.6 nCPM)
- QSOX2: (cell type enhanced, 94.7 nCPM)
- R3HDM1: (cell type enhanced, 489.5 nCPM)
- RAB28: (cell type enhanced, 333.0 nCPM)
- RAB3C: (cell type enhanced, 140.9 nCPM)
- RADX: (cell type enhanced, 82.2 nCPM)
- RALYL: (cell type enhanced, 1457.8 nCPM)
- RAPGEF4: (cell type enhanced, 223.6 nCPM)
- RASL10A: (cell type enhanced, 14.1 nCPM)
- RBFOX3: (group enriched, 515.9 nCPM)
- RFX4: (cell type enhanced, 146.9 nCPM)
- RGPD6 (RANBP2 like and GRIP domain containing 6): (group enriched, 17.5 nCPM)
- RGPD8: (cell type enhanced, 34.6 nCPM)
- RGS7: (cell type enhanced, 473.3 nCPM)
- RGS8: (cell type enhanced, 13.9 nCPM)
- RIMBP2: (cell type enhanced, 1601.4 nCPM)
- RIMS1: (cell type enhanced, 1212.3 nCPM)
- RIMS2: (cell type enhanced, 2578.3 nCPM)
- RNF144A: (cell type enhanced, 245.8 nCPM)
- RNF150: (cell type enhanced, 550.7 nCPM)
- RNF180: (cell type enhanced, 203.8 nCPM)
- RNF182: (cell type enhanced, 49.8 nCPM)
- RNF212: (cell type enhanced, 49.3 nCPM)
- RNFT2: (cell type enhanced, 44.6 nCPM)
- ROBO2: (cell type enhanced, 1964.4 nCPM)
- RPGR: (cell type enhanced, 360.5 nCPM)
- RPGRIP1L: (cell type enhanced, 98.7 nCPM)
- RPS6KA2: (cell type enhanced, 986.1 nCPM)
- RPS6KA6: (cell type enhanced, 117.8 nCPM)
- RTL1 (retrotransposon Gag like 1): (cell type enhanced, 21.9 nCPM)
- RTL5: (cell type enhanced, 14.3 nCPM)
- RTN1: (cell type enhanced, 344.5 nCPM)
- RUFY3: (cell type enhanced, 673.2 nCPM)
- RUNDC3A: (cell type enhanced, 33.0 nCPM)
- RXRG: (cell type enhanced, 143.4 nCPM)
- SAMD11: (cell type enhanced, 62.9 nCPM)
- SAMD12: (cell type enhanced, 833.7 nCPM)
- SAMD3: (cell type enhanced, 167.5 nCPM)
- SAP130: (cell type enhanced, 190.4 nCPM)
- SCN3A: (cell type enhanced, 159.7 nCPM)
- SCN3B: (cell type enhanced, 72.1 nCPM)
- SCN8A: (cell type enhanced, 250.8 nCPM)
- SCN9A: (cell type enhanced, 155.0 nCPM)
- SCUBE2: (cell type enhanced, 114.2 nCPM)
- SEC24D: (cell type enhanced, 413.6 nCPM)
- SEMA3A (semaphorin 3A): (cell type enhanced, 352.3 nCPM)
- SGCD: (cell type enhanced, 1052.1 nCPM)
- SGCZ: (cell type enhanced, 752.5 nCPM)
- SGSM1: (cell type enhanced, 128.6 nCPM)
- SH3GL2: (cell type enhanced, 241.1 nCPM)
- SHANK1: (cell type enhanced, 28.9 nCPM)
- SHISA7: (cell type enhanced, 9.8 nCPM)
- SHTN1: (cell type enhanced, 476.9 nCPM)
- SIDT1: (cell type enhanced, 131.3 nCPM)
- SIK2: (cell type enhanced, 1639.8 nCPM)
- SLC17A6: (group enriched, 54.5 nCPM)
- SLC35F3: (cell type enhanced, 187.2 nCPM)
- SLC35G2 (solute carrier family 35 member G2): (cell type enhanced, 74.2 nCPM)
- SLC37A1: (cell type enhanced, 246.1 nCPM)
- SLC44A3: (cell type enhanced, 282.3 nCPM)
- SLC45A4: (cell type enhanced, 429.6 nCPM)
- SLC46A3: (cell type enhanced, 66.9 nCPM)
- SLC4A8: (cell type enhanced, 395.6 nCPM)
- SLC6A15: (cell type enhanced, 95.4 nCPM)
- SLC6A17: (cell type enhanced, 153.7 nCPM)
- SLC7A14: (cell type enhanced, 64.3 nCPM)
- SLC8B1: (cell type enhanced, 337.8 nCPM)
- SLC9A7: (cell type enhanced, 136.3 nCPM)
- SLF2: (cell type enhanced, 233.6 nCPM)
- SLIT1: (cell type enhanced, 500.5 nCPM)
- SLX4IP: (cell type enhanced, 268.5 nCPM)
- SMO: (cell type enhanced, 36.1 nCPM)
- SNAP25 (synaptosome associated protein 25): (cell type enhanced, 579.8 nCPM)
- SNAP91: (cell type enhanced, 322.9 nCPM)
- SNTG1: (cell type enhanced, 864.8 nCPM)
- SNTG2: (cell type enhanced, 286.5 nCPM)
- SNX29: (cell type enhanced, 845.5 nCPM)
- SNX30: (cell type enhanced, 118.3 nCPM)
- SORCS3: (cell type enhanced, 195.5 nCPM)
- SPAG1: (cell type enhanced, 269.3 nCPM)
- SPAG16: (cell type enhanced, 1585.4 nCPM)
- SPATA6L (spermatogenesis associated 6 like): (cell type enhanced, 289.8 nCPM)
- SPIRE2: (cell type enhanced, 214.2 nCPM)
- SPSB4: (cell type enhanced, 29.9 nCPM)
- SPTBN4 (spectrin beta, non-erythrocytic 4): (cell type enhanced, 127.0 nCPM)
- SRPX2 (sushi repeat containing protein X-linked 2): (cell type enhanced, 91.2 nCPM)
- ST6GALNAC3: (cell type enhanced, 1225.8 nCPM)
- ST6GALNAC5: (cell type enhanced, 421.4 nCPM)
- ST8SIA3: (cell type enhanced, 59.6 nCPM)
- STAT4: (cell type enhanced, 354.6 nCPM)
- STK33: (cell type enhanced, 668.6 nCPM)
- STOX2: (cell type enhanced, 873.6 nCPM)
- STX1A: (cell type enhanced, 33.8 nCPM)
- STXBP1: (cell type enhanced, 464.6 nCPM)
- STXBP5L: (cell type enhanced, 594.5 nCPM)
- SUSD4: (cell type enhanced, 282.4 nCPM)
- SV2C: (cell type enhanced, 419.7 nCPM)
- SVOP: (cell type enhanced, 47.7 nCPM)
- SYP: (cell type enhanced, 117.9 nCPM)
- SYT10: (cell type enhanced, 78.4 nCPM)
- SYT13: (cell type enhanced, 70.2 nCPM)
- SYT14: (cell type enhanced, 402.5 nCPM)
- SYT4 (synaptotagmin 4): (cell type enhanced, 108.5 nCPM)
- SYT5: (cell type enhanced, 24.5 nCPM)
- SYT7: (cell type enhanced, 167.9 nCPM)
- SYTL4: (cell type enhanced, 584.9 nCPM)
- TAL2: (cell type enhanced, 1.0 nCPM)
- TANC2: (cell type enhanced, 994.6 nCPM)
- TBC1D32: (cell type enhanced, 389.9 nCPM)
- TBC1D8B: (cell type enhanced, 101.8 nCPM)
- TBCEL-TECTA: (cell type enhanced, 4.6 nCPM)
- TBL1X: (cell type enhanced, 689.4 nCPM)
- TBXT: (cell type enriched, 3.8 nCPM)
- TCEAL5: (cell type enhanced, 16.1 nCPM)
- TCEAL6: (cell type enhanced, 24.9 nCPM)
- TENM1: (cell type enhanced, 307.3 nCPM)
- THBS2: (cell type enhanced, 443.8 nCPM)
- THSD7A (thrombospondin type 1 domain containing 7A): (cell type enhanced, 650.4 nCPM)
- TMC2: (cell type enriched, 320.2 nCPM)
- TMEM114: (cell type enhanced, 1.7 nCPM)
- TMEM130: (cell type enhanced, 124.5 nCPM)
- TMEM150C: (cell type enhanced, 155.2 nCPM)
- TMEM163: (cell type enhanced, 345.1 nCPM)
- TMEM178B: (cell type enhanced, 637.7 nCPM)
- TMEM196: (cell type enhanced, 175.0 nCPM)
- TMEM271: (cell type enhanced, 7.1 nCPM)
- TMEM45A: (cell type enhanced, 134.9 nCPM)
- TMEM63C: (cell type enhanced, 27.8 nCPM)
- TMIE: (cell type enhanced, 4.9 nCPM)
- TMTC1: (cell type enhanced, 425.4 nCPM)
- TNRC6A (trinucleotide repeat containing adaptor 6A): (cell type enhanced, 2198.3 nCPM)
- TP53BP1: (cell type enhanced, 324.5 nCPM)
- TRAK2: (cell type enhanced, 214.9 nCPM)
- TRAPPC9: (cell type enhanced, 744.8 nCPM)
- TRIB3: (cell type enhanced, 45.7 nCPM)
- TRO: (cell type enhanced, 15.6 nCPM)
- TRPC3 (transient receptor potential cation channel subfamily C member 3): (cell type enhanced, 41.1 nCPM)
- TSHZ3: (cell type enhanced, 114.9 nCPM)
- TSPEAR: (cell type enhanced, 24.4 nCPM)
- TTBK1: (cell type enhanced, 29.3 nCPM)
- TTC3: (cell type enhanced, 1773.0 nCPM)
- TTC8: (cell type enhanced, 200.7 nCPM)
- TUB: (cell type enhanced, 218.8 nCPM)
- TVP23C-CDRT4: (cell type enhanced, 103.5 nCPM)
- UNC13A (unc-13 homolog A): (cell type enhanced, 143.2 nCPM)
- UNC80: (cell type enhanced, 785.0 nCPM)
- UNCX: (cell type enhanced, 2.2 nCPM)
- UVSSA: (cell type enhanced, 194.5 nCPM)
- VWA5B1: (cell type enhanced, 295.3 nCPM)
- VWC2L: (cell type enhanced, 68.7 nCPM)
- VWDE: (cell type enhanced, 256.8 nCPM)
- WDR17: (cell type enhanced, 194.8 nCPM)
- WDR19: (cell type enhanced, 184.2 nCPM)
- WDR35: (cell type enhanced, 144.7 nCPM)
- WFS1: (cell type enhanced, 83.8 nCPM)
- WNK2: (cell type enhanced, 377.0 nCPM)
- XKR7: (cell type enhanced, 6.8 nCPM)
- ZC3H12B: (cell type enhanced, 713.3 nCPM)
- ZC4H2: (cell type enhanced, 125.2 nCPM)
- ZDHHC11: (cell type enhanced, 78.4 nCPM)
- ZDHHC11B: (cell type enhanced, 147.4 nCPM)
- ZFHX4: (cell type enhanced, 205.4 nCPM)
- ZFP37 (ZFP37 zinc finger protein): (cell type enhanced, 32.0 nCPM)
- ZFR2 (zinc finger RNA binding protein 2): (cell type enhanced, 91.2 nCPM)
- ZHX2 (zinc fingers and homeoboxes 2): (cell type enhanced, 847.3 nCPM)
- ZIM2: (cell type enhanced, 26.0 nCPM)
- ZMAT1: (cell type enhanced, 263.7 nCPM)
- ZMAT4: (cell type enhanced, 131.8 nCPM)
- ZNF10: (cell type enhanced, 43.9 nCPM)
- ZNF154 (zinc finger protein 154): (cell type enhanced, 24.3 nCPM)
- ZNF157: (cell type enhanced, 7.9 nCPM)
- ZNF185: (cell type enhanced, 158.7 nCPM)
- ZNF189: (cell type enhanced, 122.4 nCPM)
- ZNF19: (cell type enhanced, 60.5 nCPM)
- ZNF248: (cell type enhanced, 245.2 nCPM)
- ZNF331 (zinc finger protein 331): (cell type enhanced, 1560.8 nCPM)
- ZNF423: (cell type enhanced, 146.3 nCPM)
- ZNF454: (cell type enhanced, 21.6 nCPM)
- ZNF483: (cell type enhanced, 286.5 nCPM)
- ZNF536 (zinc finger protein 536): (cell type enhanced, 500.0 nCPM)
- ZNF540: (cell type enhanced, 136.8 nCPM)
- ZNF571: (cell type enhanced, 147.2 nCPM)
- ZNF573 (zinc finger protein 573): (cell type enhanced, 107.9 nCPM)
- ZNF648: (cell type enhanced, 1.7 nCPM)
- ZNF667: (cell type enhanced, 110.6 nCPM)
- ZNF697: (cell type enhanced, 44.8 nCPM)
- ZNF74: (cell type enhanced, 15.9 nCPM)
- ZNF831 (zinc finger protein 831): (cell type enhanced, 28.9 nCPM)
- ZRANB2: (cell type enhanced, 666.9 nCPM)
